Compound: CLOFOCTOL
Species: Homo sapiens
Database: DGIdb

Targets (6):
- CYP3A4 (cytochrome P450 family 3 subfamily A member 4): DTC
- GMNN (geminin DNA replication inhibitor): DTC
- TP53 (tumor protein p53): DTC
- IDH1 (isocitrate dehydrogenase (NADP(+)) 1): DTC
- ATXN2 (ataxin 2): DTC
- USP2 (ubiquitin specific peptidase 2): DTC
